Gene list: integrin alpha5-beta1 complex
Species: Homo sapiens
Database: Harmonizome dataset COMPARTMENTS Text-mining Protein Localization Evidence Scores
Description: An integrin complex that comprises one alpha5 subunit and one beta1 subunit. (Gene Ontology, GO_0034674)
Set type: cellular component
Association: protein-cellular component associations from automated text-mining of biomedical literature
Measurement: association by text-mining

Genes (96):
- FN1 (fibronectin 1)
- ITGA5 (integrin subunit alpha 5)
- SEBOX (SEBOX homeobox)
- PTK2 (protein tyrosine kinase 2)
- NISCH (nischarin)
- TGFB1 (transforming growth factor beta 1)
- RAB25 (RAB25, member RAS oncogene family)
- PXN (paxillin)
- IGFBP1 (insulin like growth factor binding protein 1)
- ITGA4 (integrin subunit alpha 4)
- COL18A1 (collagen type XVIII alpha 1 chain)
- ADAM15 (ADAM metallopeptidase domain 15)
- MGAT5 (alpha-1,6-mannosylglycoprotein 6-beta-N-acetylglucosaminyltransferase)
- AKT1 (AKT serine/threonine kinase 1)
- RAB11FIP1 (RAB11 family interacting protein 1)
- ITGB1 (integrin subunit beta 1)
- NMRK2 (nicotinamide riboside kinase 2)
- ARHGAP35 (Rho GTPase activating protein 35)
- FGF2 (fibroblast growth factor 2)
- RAB21 (RAB21, member RAS oncogene family)
- ILK (integrin linked kinase)
- RRAS (RAS related)
- IGFBP2 (insulin like growth factor binding protein 2)
- TNS1 (tensin 1)
- SRC (SRC proto-oncogene, non-receptor tyrosine kinase)
- VCL (vinculin)
- IL1R1 (interleukin 1 receptor type 1)
- VCAM1 (vascular cell adhesion molecule 1)
- TSPAN1 (tetraspanin 1)
- SDC4 (syndecan 4)
- HACD1 (3-hydroxyacyl-CoA dehydratase 1)
- PLAU (plasminogen activator, urokinase)
- MMP3 (matrix metallopeptidase 3)
- CD44 (CD44 molecule (IN blood group))
- MMP2 (matrix metallopeptidase 2)
- RTN4R (reticulon 4 receptor)
- TNC (tenascin C)
- IGF1 (insulin like growth factor 1)
- CD47 (CD47 molecule)
- ITGB7 (integrin subunit beta 7)
- ITGB6 (integrin subunit beta 6)
- ITGB8 (integrin subunit beta 8)
- MMP13 (matrix metallopeptidase 13)
- RAC3 (Rac family small GTPase 3)
- RAC1 (Rac family small GTPase 1)
- ADAM33 (ADAM metallopeptidase domain 33)
- ACAN (aggrecan)
- ITGB1BP1 (integrin subunit beta 1 binding protein 1)
- PAX1 (paired box 1)
- LAMB1 (laminin subunit beta 1)
- CEACAM6 (CEA cell adhesion molecule 6)
- ADAM19 (ADAM metallopeptidase domain 19)
- LAMB2 (laminin subunit beta 2)
- VEGFA (vascular endothelial growth factor A)
- PTAFR (platelet activating factor receptor)
- HOXB9 (homeobox B9)
- TRNAU1AP (tRNA selenocysteine 1 associated protein 1)
- HES4 (hes family bHLH transcription factor 4)
- ITGB4 (integrin subunit beta 4)
- BHLHE22 (basic helix-loop-helix family member e22)
- CD34 (CD34 molecule)
- PDCD6IP (programmed cell death 6 interacting protein)
- EIF4A2 (eukaryotic translation initiation factor 4A2)
- ITGB2 (integrin subunit beta 2)
- KCNMA1 (potassium calcium-activated channel subfamily M alpha 1)
- EFEMP2 (EGF-like fibulin extracellular matrix protein 2)
- ITGB3 (integrin subunit beta 3)
- ARHGAP5 (Rho GTPase activating protein 5)
- CAV1 (caveolin 1)
- MIA (MIA SH3 domain containing)
- MMP9 (matrix metallopeptidase 9)
- IBSP (integrin binding sialoprotein)
- SPP1 (secreted phosphoprotein 1)
- PACSIN2 (protein kinase C and casein kinase substrate in neurons 2)
- THBS1 (thrombospondin 1)
- EGFR (epidermal growth factor receptor)
- CXCL8 (C-X-C motif chemokine ligand 8)
- PDGFB (platelet derived growth factor subunit B)
- CD151 (CD151 molecule (Raph blood group))
- VPREB1 (V-set pre-B cell surrogate light chain 1)
- SP8 (Sp8 transcription factor)
- PLG (plasminogen)
- COL4A3 (collagen type IV alpha 3 chain)
- CD9 (CD9 molecule)
- GPR135 (G protein-coupled receptor 135)
- FHL1 (four and a half LIM domains 1)
- CAMK2G (calcium/calmodulin dependent protein kinase II gamma)
- ITGAV (integrin subunit alpha V)
- IVL (involucrin)
- DYNLRB1 (dynein light chain roadblock-type 1)
- IL4 (interleukin 4)
- EPHB1 (EPH receptor B1)
- CDC42 (cell division cycle 42)
- CD55 (CD55 molecule (Cromer blood group))
- RASA1 (RAS p21 protein activator 1)
- LGALS3 (galectin 3)
